SNAP receptor activity (GO:0005484)
Rattus norvegicus, miEAA, GO Annotations indirect mature

microRNAs (8):
rno-miR-128-3p, rno-miR-146a-5p, rno-miR-24-3p, rno-miR-298-5p, rno-miR-29a-3p, rno-miR-29b-3p, rno-miR-29c-3p, rno-miR-497-5p
